cellular bud neck contractile ring (GO:0000142)
Saccharomyces cerevisiae, YeastEnrichr library GO Cellular Component 2018

Set type: genes annotated to a Gene Ontology cellular component

Genes (12):
ACT1, BUD3, BUD4, CYK3, GRR1, HOF1, INN1, IQG1, MLC2, MYO1, TPM1, TPM2
